gamma-glutamyl-peptidase activity
Mus musculus, Gene Ontology annotations

Catalysis of the cleavage of a gamma-linked glutamate bond.

Identifier: GO:0034722
Parent terms: is a cysteine-type peptidase activity; is a omega peptidase activity
Aspect: molecular function
Evidence codes: IBA biological aspect of ancestor; IEA electronic annotation; ISO sequence orthology; ISS sequence or structural similarity

Genes annotated directly (1):
- Ggh (gamma-glutamyl hydrolase): enables, IEA; ISS; IBA; ISO
